# phosphopantothenate biosynthesis

Organism: Saccharomyces cerevisiae
Source: YeastCyc, ConsensusPathDB

Genes (4):
CAB1, ECM31, PAN5, PAN6
